# positive regulation of cytokine production

Organism: Homo sapiens
Source: Gene Ontology annotations
Aspect: biological process
Further genes annotated only to more specific terms: 428
Evidence codes: IBA biological aspect of ancestor; IDA direct assay; IEA electronic annotation; IMP mutant phenotype; ISS sequence or structural similarity; NAS non-traceable author statement; TAS traceable author statement

Any process that activates or increases the frequency, rate or extent of production of a cytokine.

Genes annotated directly (45):
- ADRA2A (adrenoceptor alpha 2A): involved in, IDA PMID:17655843
- AGPAT1 (1-acylglycerol-3-phosphate O-acyltransferase 1): involved in, IMP PMID:9212163
- AGPAT2 (1-acylglycerol-3-phosphate O-acyltransferase 2): involved in, IMP PMID:9212163
- AGT (angiotensinogen): involved in, IDA PMID:17906677
- ARFGAP2 (ARF GTPase activating protein 2): involved in, IDA PMID:39947179
- BTN3A1 (butyrophilin subfamily 3 member A1): involved in, IDA PMID:21918970
- C1QTNF3 (C1q and TNF related 3): involved in, IDA (has input UniProtKB:Q99P87) PMID:18421280; IEA
- CADM1 (cell adhesion molecule 1): involved in, IDA PMID:15811952
- CARD9 (caspase recruitment domain family member 9): involved in, IMP PMID:24231284; IMP PMID:25057046; IEA
- CD28 (CD28 molecule): involved in, TAS PMID:8717514
- CLEC9A (C-type lectin domain containing 9A): involved in, IDA PMID:18408006
- CRTAM (cytotoxic and regulatory T cell molecule): involved in, IDA PMID:15811952
- EREG (epiregulin): involved in, IDA PMID:10681561; ISS; IEA
- GLMN (glomulin): involved in, IMP PMID:12604780
- HHLA2 (HHLA2 member of B7 family): involved in, IDA PMID:23784006
- HILPDA (hypoxia inducible lipid droplet associated): involved in, IDA PMID:20624928; IEA
- HTR2B (5-hydroxytryptamine receptor 2B): involved in, IDA PMID:19023134; ISS; IEA
- IFI16 (interferon gamma inducible protein 16): involved in, TAS PMID:22046441
- IFNG (interferon gamma): involved in, IDA (occurs in M1 macrophage; has output IL16; part of positive regulation of inflammatory response) PMID:30634164
- IL10 (interleukin 10): involved in, IDA PMID:10443688
- IL17F (interleukin 17F): involved in, IDA PMID:11591732
- IL1A (interleukin 1 alpha): involved in, IDA PMID:1739124; IEA
- IL21 (interleukin 21): involved in, IDA PMID:19322899; IBA
- IL26 (interleukin 26): involved in, IDA PMID:18483078
- INS (insulin): involved in, IDA PMID:15473891
- KCNQ1OT1 (KCNQ1 opposite strand/antisense transcript 1): acts upstream of, IMP (occurs in mesenchymal stem cell of the bone marrow; has input BMP2; part of positive regulation of BMP signaling pathway) PMID:30703347
- KLRF2 (killer cell lectin like receptor F2): involved in, TAS PMID:20194751
- LURAP1 (leucine rich adaptor protein 1): involved in, IDA PMID:21048106; IBA
- MIF (macrophage migration inhibitory factor): involved in, IDA PMID:19602265
- MIR182 (microRNA 182): involved in, IDA (occurs in macrophage) PMID:28855441
- MIR21 (microRNA 21): acts upstream of, IDA (has input VEGFA; part of positive regulation of vascular endothelial growth factor signaling pathway; part of positive regulation of blood vessel endothelial cell proliferation involved in sprouting angiogenesis) PMID:30106099
- NFAM1 (NFAT activating protein with ITAM motif 1): involved in, NAS PMID:12615919; IEA
- NOX5 (NADPH oxidase 5): involved in, NAS PMID:11483596
- PIK3CD (phosphatidylinositol-4,5-bisphosphate 3-kinase catalytic subunit delta): involved in, TAS PMID:20940048
- PIK3CG (phosphatidylinositol-4,5-bisphosphate 3-kinase catalytic subunit gamma): involved in, TAS PMID:19075988
- PLA2R1 (phospholipase A2 receptor 1): involved in, IMP PMID:15611272
- PRAL (p53 regulation associated lncRNA): acts upstream of, IMP (part of positive regulation of BMP signaling pathway; has input BMP2) PMID:29944867
- RGCC (regulator of cell cycle): acts upstream of, IMP PMID:19162005
- S100A13 (S100 calcium binding protein A13): involved in, IMP PMID:20863990
- SAA1 (serum amyloid A1): involved in, IDA PMID:12857601
- SCAMP5 (secretory carrier membrane protein 5): involved in, IDA PMID:19234194
- SOD1 (superoxide dismutase 1): involved in, IDA PMID:15544046
- STING1 (stimulator of interferon response cGAMP interactor 1): involved in, IDA PMID:39947179
- TMIGD2 (transmembrane and immunoglobulin domain containing 2): involved in, IDA PMID:23784006
- TNF (tumor necrosis factor): involved in, IDA PMID:10443688; IDA PMID:17922812

Genes annotated directly: involved in, ISS; IEA (6):
- EIF2AK2 (eukaryotic translation initiation factor 2 alpha kinase 2)
- CCDC88B (coiled-coil and HOOK domain protein 88B)
- FGR (FGR proto-oncogene, Src family tyrosine kinase)
- BATF (basic leucine zipper ATF-like transcription factor)
- CLEC6A (C-type lectin domain containing 6A)
- TXK (TXK tyrosine kinase)

Genes annotated directly: involved in, IEA (18):
LEP, HSPD1, CD276, NOD1, CLEC4E, IRF3, BCL10, IRAK3, IL1B, CD160, AGER, CEACAM20, TLR9, RIPK2, CLEC5A, IL10RA, HAVCR2, FADD

Genes annotated directly: involved in, IBA (4):
- CD14 (CD14 molecule)
- IL15 (interleukin 15)
- IL33 (interleukin 33)
- TNFSF4 (TNF superfamily member 4)

Genes annotated directly: involved in, ISS (5):
SLC11A1, MRGPRX2, ITK, PTGER4, KAT2A

Identifier: GO:0001819
Synonyms: up regulation of cytokine production; up-regulation of cytokine production; upregulation of cytokine production
Parent terms: is a regulation of cytokine production; is a positive regulation of gene expression; is a positive regulation of multicellular organismal process
Regulates: positively regulates cytokine production
Child terms with annotated genes: positive regulation of cytokine production involved in immune response (69); positive regulation of vascular endothelial growth factor production (31); positive regulation of type I interferon production (80); positive regulation of chemokine production (68); positive regulation of connective tissue growth factor production (1); positive regulation of granulocyte macrophage colony-stimulating factor production (14); positive regulation of type II interferon production (76); positive regulation of interleukin-1 production (74); positive regulation of interleukin-10 production (39); positive regulation of interleukin-12 production (35); positive regulation of interleukin-13 production (20); positive regulation of interleukin-15 production (1); positive regulation of interleukin-16 production (1); positive regulation of interleukin-17 production (27); positive regulation of interleukin-18 production (8); positive regulation of interleukin-2 production (40); positive regulation of interleukin-21 production (2); positive regulation of interleukin-22 production (1); positive regulation of interleukin-23 production (7); positive regulation of interleukin-4 production (24); positive regulation of interleukin-5 production (14); positive regulation of interleukin-6 production (91); positive regulation of interleukin-8 production (66); positive regulation of type III interferon production (1); positive regulation of transforming growth factor beta production (16); positive regulation of fibroblast growth factor production (3); positive regulation of platelet-derived growth factor production (2); positive regulation of interleukin-33 production (1); positive regulation of cytokine production involved in inflammatory response (36); positive regulation of glial cell-derived neurotrophic factor production (2); positive regulation of macrophage colony-stimulating factor production (4); positive regulation of tumor necrosis factor superfamily cytokine production (119); positive regulation of endothelin production (3)
